Organism: Homo sapiens
Source: DSigDB
Evidence: text mining of abstracts

Genes named with it (120):
- ABCA1 (ATP binding cassette subfamily A member 1): PMID 19889092, 19032432, 24753179, 23296837, 22993301, 22323130
- ACHE (acetylcholinesterase (Yt blood group)): PMID 24763113, 23053787, 22419270, 21181611, 23791077, 24370728
- ACIN1 (apoptotic chromatin condensation inducer 1): PMID 20029831, 21967278, 20951694, 20211657, 22647260, 20437223
- ADA (adenosine deaminase): PMID 23523559, 20577678, 21359089, 21359089, 24407852, 22952909
- ADORA2B (adenosine A2b receptor): PMID 22333316, 24170241, 20182030, 22745815, 22336631, 20520601
- AGT (angiotensinogen): PMID 21255141, 23291721, 23334602, 23954280, 21785647, 22345300
- AHR (aryl hydrocarbon receptor): PMID 21490707, 23167901, 21357676, 23168330, 24338834, 20600030
- ALB (albumin): PMID 20540450, 21457771, 21913538, 21519359, 20954972, 23601780
- ALDH7A1 (aldehyde dehydrogenase 7 family member A1): PMID 23091500, 21615388, 20859794, 22671762, 23261866, 20590585
- APP (amyloid beta precursor protein): PMID 20182037, 23900282, 22805202, 21295028, 20230807, 22959965
- APRT (adenine phosphoribosyltransferase): PMID 21842269, 21907331, 22170367, 22682960, 21071429, 24722920
- ATM (ATM serine/threonine kinase): PMID 22268149, 22587892, 20978197, 24972086, 22753029, 24184448
- ATP1B1 (ATPase Na+/K+ transporting subunit beta 1): PMID 20107042, 21122814, 21237705, 21660211, 23856523, 20971118
- ATP8A2 (ATPase phospholipid transporting 8A2): PMID 22785120, 22785440, 20652277, 20304819, 20204679, 20668213
- ATR (ATR checkpoint kinase): PMID 22268149, 20123862, 23785666, 24380689, 22587892, 24972086
- AURKB (aurora kinase B): PMID 20626321, 21237705, 23666627, 23886299, 22762302, 21631964
- BBS9 (Bardet-Biedl syndrome 9): PMID 22970583, 23724689, 20922937, 20334867, 24206703, 23884660
- BCL2 (BCL2 apoptosis regulator): PMID 24444450, 22243401, 23560237, 24738458, 21803121, 22323130
- BDNF-AS (BDNF antisense RNA): PMID 23312069, 22841916, 20384774, 23900282, 24726984, 20493822
- BORA (BORA aurora kinase A activator): PMID 22720840, 19874878, 22639448, 23107346, 23744361, 24734165
- BTF3P11 (basic transcription factor 3 pseudogene 11): PMID 21284030, 23301724, 22873654, 21339747, 24451874
- CACNA1S (calcium voltage-gated channel subunit alpha1 S): PMID 20861472, 21261609, 23148318, 23812383, 20412795, 20122967
- CASP3 (caspase 3): PMID 22095868, 24453686, 23644096, 23766861, 24311446, 21116849
- CCN2 (cellular communication network factor 2): PMID 22032678, 24828686, 23903851, 22899499, 24379627
- CCNB1 (cyclin B1): PMID 19926639, 23785666, 21505179, 21325885, 19758748, 22828439
- CDK1 (cyclin dependent kinase 1): PMID 24666325, 19917613, 20384627, 19903823, 19758748, 22323130
- CDT1 (chromatin licensing and DNA replication factor 1): PMID 23029527, 22504320, 22504320, 23333143, 21733412, 21733412
- CFB (complement factor B): PMID 23424215, 23662020, 24305353, 23801537, 20737913
- CHEK1 (checkpoint kinase 1): PMID 20023427, 20123862, 23785666, 24380689, 21308861, 22753029
- CHEK2 (checkpoint kinase 2): PMID 20023427, 24972086, 21336968, 21325885, 23705030, 23515941
- COMT (catechol-O-methyltransferase): PMID 23493529, 22745815, 21309106, 20815183, 22974973, 21846718
- CROT (carnitine O-octanoyltransferase): PMID 21658667, 21356090, 24856135, 23370358, 23370358
- CRTC1 (CREB regulated transcription coactivator 1): PMID 24463365, 22445487, 21360731, 22762302, 23551936, 20345900
- CYGB (cytoglobin): PMID 22420682, 20195825, 20002224, 24620810, 24980692, 22122233
- CYP2B6 (cytochrome P450 family 2 subfamily B member 6): PMID 23208431, 23401474, 23777257, 22776641, 24671958, 23679834
- CYP2C8 (cytochrome P450 family 2 subfamily C member 8): PMID 23662020, 22948892, 22258279, 21827488, 25090963, 22850738
- CYREN (cell cycle regulator of NHEJ): PMID 22032947, 24478235, 19854278, 21391271, 20182040, 23640823
- DDR2 (discoidin domain receptor tyrosine kinase 2): PMID 23075568, 20859803, 19845799, 19802524, 22155488, 22510283
- DHDDS (dehydrodolichyl diphosphate synthase subunit): PMID 21699509, 20020280, 20044477, 20211657, 23557694, 24334002
- DHFR (dihydrofolate reductase): PMID 21241457, 21241457, 20599603, 22463611, 22682960, 23171474
- DLD (dihydrolipoamide dehydrogenase): PMID 23513968, 20308693, 24772598, 21726992, 22778308
- DNMT1 (DNA methyltransferase 1): PMID 22404431, 24837922, 21558577, 21152932, 22362475
- EDN1 (endothelin 1): PMID 22906761, 22906761, 23670034, 20304819, 20022108, 22409811
- EPHB2 (EPH receptor B2): PMID 20029831, 22140065, 24173825, 23707387, 22993301, 21745187
- F9 (coagulation factor IX): PMID 25050705, 24025627, 22437887, 20675712, 20179577
- GCG (glucagon): PMID 21346110, 23334602, 22130241, 22130241, 22775216, 22420658
- GCH1 (GTP cyclohydrolase 1): PMID 20079808, 20188092, 23080178, 22309831, 20074377, 23296837
- GFAP (glial fibrillary acidic protein): PMID 24726984, 19882200, 20552314, 22647260, 20945368
- GPX1 (glutathione peroxidase 1): PMID 22173821, 21693129, 22766993, 23053787, 23562135, 23903851
- GYPE (glycophorin E (MNS blood group)): PMID 21295126, 20658680, 23423727, 20716633, 20600030, 20600030
- H2AX (H2A.X variant histone): PMID 25063730, 21779911, 24184448, 21347609, 21593482, 20861183
- HBB (hemoglobin subunit beta): PMID 23953733, 24445955, 23681810, 22825233, 23417989, 24394533
- HEBP1 (heme binding protein 1): PMID 20805557, 21896655, 20410106, 24966912, 23941746, 24379627
- HFM1 (helicase for meiosis 1): PMID 20519774, 19903823, 21596784, 21406556, 22564307
- HLP (hyperkeratosis lenticularis perstans): PMID 22122233, 24978905, 22725721, 20924570, 22776641, 22699155
- IGKV2D-29 (immunoglobulin kappa variable 2D-29): PMID 24875772, 20182032, 24881873, 23747497, 20182030, 20164571
- IGLL2P (immunoglobulin lambda like polypeptide 2, pseudogene): PMID 22215376, 24772598, 24426826, 22854411, 20361292, 20966097
- IL10 (interleukin 10): PMID 21422521, 22430531, 20691455, 23299767, 21530328, 22149008
- IL6 (interleukin 6): PMID 21422521, 20691455, 23299767, 23061906, 20405946, 21097658
- INS (insulin): PMID 19889241, 22136984, 21391271, 21346100, 23498899, 21999689
- IRF6 (interferon regulatory factor 6): PMID 22802412, 25011471, 23296550, 21211004, 22288713, 19962977
- ITPR3 (inositol 1,4,5-trisphosphate receptor type 3): PMID 20407638, 20473382, 24628114, 24464430, 22834833, 22022573
- KALRN (kalirin RhoGEF kinase): PMID 23666627, 25063730, 20861183, 23382828, 23555814
- KRIT1 (KRIT1 ankyrin repeat containing): PMID 24213636, 23868982, 20473644, 20599931, 22343183, 21472222
- LCN1 (lipocalin 1): PMID 24591020, 21919343, 20972976, 21479548, 24734089
- LDHA (lactate dehydrogenase A): PMID 20308693, 19782116, 20649558, 24069055, 21558980, 20832266
- LEP (leptin): PMID 23686786, 23709289, 21999689, 19473178, 23204152, 24699176
- LPL (lipoprotein lipase): PMID 21212544, 23727198, 24117814, 24069055, 24375658
- MAOA (monoamine oxidase A): PMID 23850513, 24313346, 21621312, 22705191, 22055712, 22941808
- MAOB (monoamine oxidase B): PMID 23850513, 23850513, 24313346, 24313346, 21621312, 21621312
- MAPK3 (mitogen-activated protein kinase 3): PMID 21551008, 21191826, 19032432, 21151160, 23921184, 20071675
- MPO (myeloperoxidase): PMID 24763113, 19782116, 24434003, 22391696, 23722706, 21468361
- MPP2 (MAGUK p55 scaffold protein 2): PMID 23945308, 21461241, 20945368, 21518729, 21518729, 21088885
- MTOR (mechanistic target of rapamycin kinase): PMID 23929677, 24463365, 24745373, 23442632, 22762302, 23551936
- MTR (5-methyltetrahydrofolate-homocysteine methyltransferase): PMID 22641303, 21530328, 19879252, 23937696, 20859800
- NONO (non-POU domain containing octamer binding): PMID 20970002, 19959643, 22618235, 22618235, 20614853, 23747301
- NSG1 (neuronal vesicle trafficking associated 1): PMID 21840268, 21631964, 20103602, 24595168, 20734998, 24086245
- OPTN (optineurin): PMID 21322095, 23117134, 21119886, 24676773, 21846718
- ORAI1 (ORAI calcium release-activated calcium modulator 1): PMID 22172731, 20001956, 23890110, 20929813, 22785116, 22586216
- ORAI2 (ORAI calcium release-activated calcium modulator 2): PMID 22260676, 22111611, 20395295, 20971921, 24834055, 22834833
- ORAI3 (ORAI calcium release-activated calcium modulator 3): PMID 19945161, 22111611, 20395295, 23890117, 23515871, 23890118
- PCNA (proliferating cell nuclear antigen): PMID 22293778, 19926639, 23076824, 20490501, 20384627, 23029527
- PDE4A (phosphodiesterase 4A): PMID 20444435, 20444435, 24120555, 20164566, 22683573, 21371533
- PI3 (peptidase inhibitor 3): PMID 21639403, 23495058, 24464359, 22384846, 20708359
- PLAT (plasminogen activator, tissue type): PMID 22188854, 23896499, 23490032, 23015193, 22133742, 24643409
- PLB1 (phospholipase B1): PMID 21998325, 23856523, 20920509, 23812383, 22587992, 19735476
- PLXNA3 (plexin A3): PMID 21993866, 23462927, 22621349, 22863322, 24682207, 23834545
- POLD4 (DNA polymerase delta 4, accessory subunit): PMID 21995906, 19914342, 23707387, 24547961, 24682220, 20432471
- POLL (DNA polymerase lambda): PMID 20123862, 20123862, 24380689, 24130121, 24130121, 24130121
- POMC (proopiomelanocortin): PMID 21833962, 22959462, 22111355, 22179339, 22707502
- PPIG (peptidylprolyl isomerase G): PMID 22924488, 24575657, 22122233, 20221667, 23138776, 23924605
- PRDX2 (peroxiredoxin 2): PMID 20126834, 22339548, 24938171, 20307213, 20404155, 20404155
- RHO (rhodopsin): PMID 21664389, 22863322, 22807300, 21423755, 22906761, 19959643
- RNASEH2A (ribonuclease H2 subunit A): PMID 21317303, 23434822, 21745187, 20432471, 23272120
- ROS1 (ROS proto-oncogene 1, receptor tyrosine kinase): PMID 23948352, 19800017, 21779911, 20138138, 23707387, 21745187
- RUNX2 (RUNX family transcription factor 2): PMID 20457303, 23301724, 23301724, 23266595, 20726981, 20726981
- RYR1 (ryanodine receptor 1): PMID 20139707, 21320437, 21320437, 20962003, 20107042, 22785120
- SART3 (spliceosome associated factor 3, U4/U6 recycling protein): PMID 21411837, 23573201, 22728413, 21152932, 20601736, 24058684
- SCARNA5 (small Cajal body-specific RNA 5): PMID 24444450, 20103602, 24547961, 20734998, 20734998
- SCD (stearoyl-CoA desaturase): PMID 20962003, 20107042, 21878366, 21878366, 20526040, 20526040
- SCN5A (sodium voltage-gated channel alpha subunit 5): PMID 24630529, 22217965, 23950493, 23723061, 20580081
- SGSM3 (small G protein signaling modulator 3): PMID 19894211, 19032432, 23434822, 21273246, 23029527, 20615401
- SLC25A20 (solute carrier family 25 member 20): PMID 22101644, 21769090, 20453920, 21876251, 22155266, 19850967
- SLC52A2 (solute carrier family 52 member 2): PMID 24962204, 24338834, 23492909, 23423727, 22830982
- SLC6A3 (solute carrier family 6 member 3): PMID 23616711, 24403155, 24403155, 22561003, 23192105, 21795502
- SLC7A1 (solute carrier family 7 member 1): PMID 22766993, 24450589, 23766861, 23099337, 22261181, 21769567
- SLC8A1 (solute carrier family 8 member A1): PMID 20173311, 20652277, 20971118, 20651818, 23436819, 19897708
- STIM1 (stromal interaction molecule 1): PMID 20436167, 22802126, 21906591, 20001956, 23890110, 23890111
- STIM2 (stromal interaction molecule 2): PMID 20436167, 21906591, 23890111, 23851458, 20561111, 20801505
- TAS2R62P (taste 2 receptor member 62, pseudogene): PMID 21422521, 23900282, 22805202, 20978197, 21487536
- TLX2 (T cell leukemia homeobox 2): PMID 23935402, 20173311, 22547631, 20012436, 25020544
- TNF (tumor necrosis factor): PMID 20055812, 24070239, 20221667, 24158570, 20647687, 21097658
- TP53 (tumor protein p53): PMID 24333670, 24333670, 25063730, 22561209, 22243401, 21840268
- TRAPPC9 (trafficking protein particle complex subunit 9): PMID 22435972, 21185051, 24754986, 21034594, 24783185, 21885335
- TRPM2 (transient receptor potential cation channel subfamily M member 2): PMID 21912625, 22683527, 22683527, 22683527, 21215279
- TSPAN1 (tetraspanin 1): PMID 21684175, 24761621, 24318358, 21382071, 20723593, 22849705
- TYRP1 (tyrosinase related protein 1): PMID 21736554, 20718730, 22834833, 21565997, 23171960, 21215279
- UBXN11 (UBX domain protein 11): PMID 21791698, 21290309, 20111871, 19897708, 23968882
- WDTC1 (WD and tetratricopeptide repeats 1): PMID 21842269, 23703656, 20179577, 24722920, 23774281
- XDH (xanthine dehydrogenase): PMID 20155256, 21382071, 20723593, 21416940, 22471362, 22105431

Compound: caffeine
